microRNA set: Toxic epidermal necrolysis
Species: Homo sapiens
Database: miEAA, MNDR precursor

microRNAs (1):
- hsa-mir-18a
